# MLX

Organism: Homo sapiens
Source: miEAA, miRTarBase mature

microRNAs (48):
hsa-miR-1229-5p, hsa-miR-149-5p, hsa-miR-16-2-3p, hsa-miR-195-3p, hsa-miR-197-5p, hsa-miR-198, hsa-miR-2115-3p, hsa-miR-218-5p, hsa-miR-2278, hsa-miR-3132, hsa-miR-3170, hsa-miR-320a-3p, hsa-miR-320b, hsa-miR-329-5p, hsa-miR-33a-5p, hsa-miR-342-5p, hsa-miR-34a-3p, hsa-miR-369-3p, hsa-miR-374a-5p, hsa-miR-374b-5p, hsa-miR-378a-3p, hsa-miR-4260, hsa-miR-4464, hsa-miR-4468, hsa-miR-4505,
hsa-miR-450a-2-3p, hsa-miR-4651, hsa-miR-4664-5p, hsa-miR-4748, hsa-miR-484, hsa-miR-520a-5p, hsa-miR-525-5p, hsa-miR-5572, hsa-miR-5589-5p, hsa-miR-5692b, hsa-miR-5692c, hsa-miR-5787, hsa-miR-608, hsa-miR-6501-3p, hsa-miR-6737-5p, hsa-miR-6747-5p, hsa-miR-6786-3p, hsa-miR-6812-5p, hsa-miR-6819-5p, hsa-miR-6855-5p, hsa-miR-6861-5p, hsa-miR-8081, hsa-miR-92a-3p
